Organism: Caenorhabditis elegans
Source: WormEnrichr library GO Cellular Component GeneRIF
Set type: genes linked to the term through PubMed papers that mention both

Genes (46):
- sec-22 (Vesicle-trafficking protein SEC22b)
- sep-1 (Separin homolog sep-1)
- lin-4 (ncRNA)
- plk-1 (Serine/threonine-protein kinase plk-1)
- vps-34 (Phosphatidylinositol 3-kinase catalytic subunit type 3)
- cla-1 (Protein clarinet)
- exc-9 (Cysteine-rich protein 1)
- dlk-1 (Mitogen-activated protein kinase kinase kinase dlk-1)
- madd-3 (Protein kinase domain-containing protein;putative dual specificity protein kinase madd-3)
- cccp-1 (CARD domain-containing protein)
- rab-5 (small monomeric GTPase)
- pgl-1 (Guanyl-specific ribonuclease pgl-1)
- gop-1 (Protein CLEC16A homolog)
- unc-104 (Kinesin-like protein unc-104)
- unc-23 (BAG domain-containing protein)
- glh-1 (ATP-dependent RNA helicase glh-1)
- pgl-3 (Guanyl-specific ribonuclease pgl-3)
- sorf-2 (Suppressor of organelle fusion 2)
- lin-2 (Protein lin-2)
- vps-50 (Vps54_N domain-containing protein)
- kin-1 (cAMP-dependent protein kinase catalytic subunit)
- unc-108 (Ras-related protein Rab-2)
- lrk-1 (Leucine-rich repeat serine/threonine-protein kinase 1)
- nhx-5 (Sodium/hydrogen exchanger)
- tbc-2 (PH domain-containing protein)
- tom-1 (Lethal giant larvae homologue 2 domain-containing protein;V-SNARE coiled-coil homology domain-containing protein)
- hsp-1 (Heat shock protein hsp-1)
- unc-119 (Protein unc-119)
- sma-6 (Serine/threonine-protein kinase receptor sma-6)
- par-1 (Serine/threonine-protein kinase par-1)
- sid-5 (Systemic RNA interference defective protein 5)
- elli-1 (Enlarged germline granules protein 1)
- arl-8 (ADP-ribosylation factor-like protein 8B)
- atg-9 (Autophagy-related protein 9)
- sma-10 (Leucine-rich repeats and immunoglobulin-like domains protein sma-10)
- sorf-1 (Suppressor of organelle fusion 1)
- skn-1 (BZIP domain-containing protein;Protein skinhead-1)
- agxt-1 (Alanine--glyoxylate aminotransferase)
- ist-1 (IRS-type PTB domain-containing protein)
- mir-51 (ncRNA)
- unc-13 (Phorbol ester/diacylglycerol-binding protein unc-13;Protein kinase C)
- elt-2 (Transcription factor elt-2)
- daf-16 (Forkhead box protein O)
- phb-2 (Mitochondrial prohibitin complex protein 2)
- unc-18 (Acetylcholine regulator unc-18)
- rab-10 (Ras-related protein Rab-10)

Set: cytoplasmic vesicle (GO:0031410)
